lytic vacuole (GO:0000323)
Saccharomyces cerevisiae, YeastEnrichr library GO Cellular Component 2018

Set type: genes annotated to a Gene Ontology cellular component

Genes (282):
YCR101C, YCL048W-A, YLR046C, YMR247W-A, IZH4, NCA3, AVT1, NRK1, KRE9, PAU1, ENB1, MKC7, CWP1, NCW2, COS3, YOR292C, VAM6, IZH2, DIP5, ERV2, PRB1, HXT2, DCR2, VCX1, TRX1,
TOS1, PDR10, PRY2, AQR1, ATO2, CWH41, FPR2, SPR2, PRM5, CSH1, KTR3, GAS2, FET3, PRM1, SMN1, SNA3, CSG2, PLB3, ERS1, ADG3, PAU16, FCY22, SNF1, PAU22, YIL089W,
ENO2, APE4, SPO1, YNL115C, YDR262W, PAU4, ADP1, URA8, TOS7, SPR1, SRF1, RSB1, FET4, ATG27, OPY2, AVT6, ECM7, PEP4, AVT3, THI72, DAL5, YHC3, SAG1, INA1, TNA1,
COS1, EGT2, RPP2B, VMA11, SIT1, GTR2, CSI2, CCC1, YLR297W, RTC1, TIR4, COS5, RPP1B, DAL4, TIR1, CPR8, IRC8, FIT2, CPS1, SFK1, TIR3, YIL067C, PAU10, BXI1, CPR4,
MUP3, KRE1, COS7, YDL211C, FIT3, URA7, CTS1, PFA3, AGA2, KEX2, AVT4, YCL021W-A, HXT10, KNH1, BSD2, PRY1, KTR4, RER1, PAU20, TPN1, PTR2, PHO12, HXT17, SRL1, MUP1,
PPN1, SGA1, PHS1, AIT1, YLR406C-A, ECM14, CPR2, WSC3, FRE2, AVT7, YNL019C, LCL2, MNT3, PAU23, VTH1, YJL132W, YMR272W-B, STL1, DFP3, SMA2, THI74, ARN2, HXT14, ZRC1, YMR155W,
CIS3, YBT1, FUI1, PRM4, SSH4, MPH3, PHM7, RAX1, FRE6, UIP5, TRE1, COS2, YNR066C, MID2, GRX6, YDR248C, TRX2, AIM20, GDT1, PRD1, YLR001C, SLG1, KTR6, TDA6, ECM38,
APE1, CCW12, FIG1, SUR1, YNL058C, MTC6, APE3, ANS1, COT1, WSC2, FLO11, FMP42, VPH1, MDM1, FEN2, VSB1, BOR1, ENO1, BGL2, YHR138C, PHM6, SCW4, DDR2, RNY1, GAS4,
GIT1, HXT9, GRX7, COS12, PRC1, HSV2, YFL040W, SSP120, WSS1, VTH2, NPC2, VNX1, TUL1, PAU6, PRM6, FPS1, YCK3, TIR2, KCH1, NFG1, KTR1, ERV25, ENA1, VPS38, JEN1,
YNL320W, COS6, YHL042W, MRPL23, FLC1, TDA7, YMC1, YPT7, GTR1, GAS3, PIR5, OPT2, MPD1, GEF1, SVS1, PST1, YHR173C, PAU17, IRC18, SIP1, SUC2, COS8, ZPS1, ATH1, ITR2,
AKR2, FUR4, SMF1, COS4, DSE2, PAU15, SNG1, YKT6, YDR415C, MF(ALPHA)2, RCR2, AXL2, MET5, PBI2, KEX1, PEP1, EXG1, PHO84, FRE3, YHL008C, CLA4, ITR1, HOR7, MCD4, VPS33,
PAU5, CRR1, ARN1, YNR061C, HOL1, YVC1, STE6
